Organism: Mus musculus
Source: Alliance of Genome Resources disease annotations
Evidence codes: IEA electronic annotation; TAS traceable author statement

Associated genes (17):
- Fos (Fos proto-oncogene, AP-1 transcription factor subunit): marker via orthology, IEA based on Fos (Rno)
- Il33 (interleukin 33): marker via orthology, IEA based on IL33 (Hsa)
- Efnb2 (ephrin B2): marker via orthology, IEA based on Efnb2 (Rno)
- Ikbkg (inhibitor of kappaB kinase gamma): implicated via orthology, IEA based on Ikbkg (Rno)
- Bdnf (brain derived neurotrophic factor): marker via orthology, IEA based on BDNF (Hsa)
- Ephb2 (Eph receptor B2): marker via orthology, IEA based on Ephb2 (Rno) | implicated via orthology, IEA based on Ephb2 (Rno)
- Crhr2 (corticotropin releasing hormone receptor 2): marker via orthology, IEA based on Crhr2 (Rno)
- Rnf43 (ring finger protein 43): implicated via orthology, IEA based on RNF43 (Hsa)
- Htr3a (5-hydroxytryptamine (serotonin) receptor 3A): implicated via orthology, IEA based on HTR3A (Hsa)
- Htr7 (5-hydroxytryptamine (serotonin) receptor 7): marker via orthology, IEA based on Htr7 (Rno)
- Mlxipl (MLX interacting protein-like): implicated, TAS (Mlxipl<tm1Kuy>) PMID:29669261
- Cldn1 (claudin 1): marker via orthology, IEA based on CLDN1 (Hsa)
- Pdia3 (protein disulfide isomerase associated 3): implicated via orthology, IEA based on Pdia3 (Rno) | marker via orthology, IEA based on Pdia3 (Rno)
- Rpsa (ribosomal protein SA): marker via orthology, IEA based on Rpsa (Rno)
- Crhr1 (corticotropin releasing hormone receptor 1): marker via orthology, IEA based on Crhr1 (Rno)
- Gdnf (glial cell line derived neurotrophic factor): marker via orthology, IEA based on Gdnf (Rno)
- Nos3 (nitric oxide synthase 3, endothelial cell): implicated via orthology, IEA based on Nos3 (Rno)

Disease: irritable bowel syndrome
An intestinal disease that is characterized by chronic abdominal pain, discomfort, bloating, and alteration of bowel habits in the absence of any detectable organic cause.
Identifier: DOID:9778
Synonyms: IBD; irritable bowel syndromes; Irritable Colon; mucous colitis
Parent terms: is a syndrome; is a functional colonic disease
